GO0042538 hyperosmotic salinity response
Homo sapiens, miEAA, miRWalk GO mature

microRNAs (2):
- hsa-miR-335-5p
- hsa-let-7f-5p
